# ZNF442 (zinc finger protein 442)

Organism: Homo sapiens
Source: ChEA3 tissue library, brain
Content: genes co-expressed with the factor in samples of this tissue

Co-expressed genes (300):
KB-288A10.19 H2AZP6 RP11-1003J3.1 MTCO3P28 ZNF665 CTD-2110K23.1 F2RL3 SAG CYP1A2 PPP1R11P2 GGT6 MTPAP MARCKSL1P2 SHISAL2A SACK1F RP11-307A17.2 CTCFL GS1-388B5.1 PGBD4 NPFFR1 SLC5A1 KCNK6 PTGIR CKS2 TNFRSF9
SCIN PDE6A SCUBE3 TRIM72 SPN PTBP2 TCF23 ZNF286A NCMAP TRA2A EYS SH2D3A PAN3 IKZF3 ZNF286B AMD1P4 NIBAN3 CA5A TNFAIP8 HCAR1 SLFN12L POLQ DDX52 ATP8B3 C5AR2
PIGR XPNPEP3 TRIM73 TOGARAM2 AC008565.1 LRRC74B FAM221A ZNF66 ARID2 ACSM2B NECTIN4 MTHFD2P1 MDM4 USHBP1 CNOT9 TMEM68 MDS2 GBP4 ZNF506 SREK1 GALR1 CA5B FCRL2 TMEM105 ZNF793
TOR1AIP2 KLRK1 AC073065.3 CLNK ZNF835 TMPRSS11B NUDT19 FAM76A C4BPB TOB1 HRG IYD UGT2A1 TMEM236 CLN3 MCOLN3 TRIM59 SLC25A45 MIXL1 EFCAB3 CABP4 NANOG AC156455.2 KIR3DX1 HTN1
RP11-455G16.1 DCLRE1C C16orf54 CRX PARP15 GSDMA FAM110D ANKLE1 CCDC38 CATSPERB PRRG4 DENND2C WTAP TFAP2C CHORDC1 AFG2A ZNF333 CA6 PCDHGA1 ZBTB8A AP003068.18 NUSAP1 GGNBP1 NUGGC KLHL28
NOG CFAP69 FCAR RP11-568K15.1 MRPS17P1 ACER1 XRRA1 NFIB OCLN MAPK1IP1L ZNF383 ZNF99 MOGAT3 KCNJ14 CTD-2195M18.2 CTC-359D24.3 C4orf36 CLEC7A REXO1L1P HNRNPA1P54 AP002962.1 TAF8 NHSL1 GSG1 ZBTB8B
ACSM2A TMEM40 DMRTA2 MIER1 KLHL33 KCNA7 PCBD2 PLIN5 LDHAL6CP RP11-153M7.3 SEC14L6 CYSLTR1 CCL28 H2BC26 THUMPD1 HAMP SBNO1 OLA1P3 SRGAP2B HMGB2 MRPL42 MTF2 RP11-10O17.1 LINC02898 RPL34P3
ZC3H11D RP11-5N19.3 LDHC RDH16 ZNF121 CHST5 CIROZ FANCD2 CTC-543D15.1 FBXO48 RP11-153I24.5 GCNT3 RHOH YWHAQP5 TECRL AL365202.1 MLANA RP11-58E21.1 ANKS4B MEFV LYL1 ATAD5 PINLYP HTN3 MS4A10
KLRD1 BCL11A CASP2 RNF125 HELB XKR9 C1orf56 GABPB2 ZNF101 TMEM154 PABPC1P11 ZNF716 IL21R RRN3P1 ZNF557 ITK RP11-286N22.8 ALPK1 CDKAL1 NUP107 RP11-229P13.2 IL12RB1 G6PC1 TSPAN10 RP11-749H20.3
SLC9A4 IL10 GFI1B ADNP ANP32E GTF2IP7 AICDA PDK1 CCDC122 THRAP3 INSL6 AC016712.1 RP5-1000K24.2 HSD17B2 NUBPL CTD-2554C21.2 CLEC4E FFAR2 SPATA6L CFAP107 ACSM3 MARVELD2 RSRC2 KATNBL1P4 PKD1L2
ADH4 SLC35A3 ZNF891 SRSF10 EMP2 FFAR4 SULT2A1 RP11-490K7.4 POTEC ZNF562 GPR157 ZNF426 ORC6 OTUD6A ING3 CCDC200 L2HGDH STMND1 RP1-217P22.2 TCAF2 NEK5 LILRA6 ACTG1P9 SERPINA10 TPH2
IZUMO2 SULT1C2 REST ARRDC3 SNX29P2 CDC25C TRIM38 LMOD3 CEACAM1 HERC2P8 HMGB1 RP11-673D15.9 TMC2 SLC15A1 ZC3H12D STRN3 POU2F3 RP11-15G8.1 RP1-296G17.3 CFAP221 BRCA2 RP11-515E23.1 CNKSR3 SLC30A7 SRSF3
